8-oxo-7,8-dihydroguanine DNA N-glycosylase activity
Bos taurus, Gene Ontology annotations

Catalysis of the removal of 8-oxo-7,8-dihydroguanine bases by cleaving the N-C1' glycosidic bond between the oxidized purine and the deoxyribose sugar.

Identifier: GO:0034039
Synonyms: 8-oxoG DNA N-glycosylase activity
Parent terms: is a oxidized purine nucleobase lesion DNA N-glycosylase activity
Aspect: molecular function
Evidence codes: IEA electronic annotation

Genes annotated directly (1):
- OGG1 (8-oxoguanine DNA glycosylase): enables, IEA
